# PMC7796526-12917 2020 2707 MOESM3 ESM.xlsx-Sheet1-ACVR2A ACVR2A

Organism: Homo sapiens
Source: Enrichr library Rummagene kinases
Set type: gene sets mined from supplementary tables of open-access papers
Resource: https://rummagene.com/

Genes (56):
- ADAMTS1 (ADAM metallopeptidase with thrombospondin type 1 motif 1)
- APLN (apelin)
- ARG2 (arginase 2)
- ATP7A (ATPase copper transporting alpha)
- B3GALT4 (beta-1,3-galactosyltransferase 4)
- BCL2 (BCL2 apoptosis regulator)
- BDNF (brain derived neurotrophic factor)
- BMPR1B (bone morphogenetic protein receptor type 1B)
- CCR5 (C-C motif chemokine receptor 5)
- CDKN2A (cyclin dependent kinase inhibitor 2A)
- CNR2 (cannabinoid receptor 2)
- CXCL12 (C-X-C motif chemokine ligand 12)
- CYP1A1 (cytochrome P450 family 1 subfamily A member 1)
- DIO3 (iodothyronine deiodinase 3)
- ENTPD1 (ectonucleoside triphosphate diphosphohydrolase 1)
- ERBB2 (erb-b2 receptor tyrosine kinase 2)
- FGFR3 (fibroblast growth factor receptor 3)
- FOSL2 (FOS like 2, AP-1 transcription factor subunit)
- FZD8 (frizzled class receptor 8)
- GAD2 (glutamate decarboxylase 2)
- GJC1 (gap junction protein gamma 1)
- HOXD10 (homeobox D10)
- ID2 (inhibitor of DNA binding 2)
- IGF1R (insulin like growth factor 1 receptor)
- IGFBP3 (insulin like growth factor binding protein 3)
- IGFBP5 (insulin like growth factor binding protein 5)
- IL18 (interleukin 18)
- IL6R (interleukin 6 receptor)
- IL6ST (interleukin 6 cytokine family signal transducer)
- IRS1 (insulin receptor substrate 1)
- KLF4 (KLF transcription factor 4)
- KRAS (KRas proto-oncogene, GTPase)
- M6PR (mannose-6-phosphate receptor, cation dependent)
- MRC1 (mannose receptor C-type 1)
- MTOR (mechanistic target of rapamycin kinase)
- MYD88 (MYD88 innate immune signal transduction adaptor)
- MYH1 (myosin heavy chain 1)
- NCOR2 (nuclear receptor corepressor 2)
- NF1 (neurofibromin 1)
- NFE2L3 (NFE2 like bZIP transcription factor 3)
- NFIA (nuclear factor I A)
- NOTCH1 (notch receptor 1)
- NTRK3 (neurotrophic receptor tyrosine kinase 3)
- PDE7A (phosphodiesterase 7A)
- PLAU (plasminogen activator, urokinase)
- PPP3CA (protein phosphatase 3 catalytic subunit alpha)
- RORA (RAR related orphan receptor A)
- SDC1 (syndecan 1)
- SMAD4 (SMAD family member 4)
- SMO (smoothened, frizzled class receptor)
- SP3 (Sp3 transcription factor)
- SYVN1 (synoviolin 1)
- TNFAIP6 (TNF alpha induced protein 6)
- TP53 (tumor protein p53)
- TSC22D3 (TSC22 domain family member 3)
- VIM (vimentin)

Study: PMC7796526
